Gene set: CYFIP1
Species: Homo sapiens
Database: Enrichr library BioPlex 2017
Set type: proteins that physically interact with the named protein or belong to its complex
Resource: http://bioplex.hms.harvard.edu/

Genes (11):
- CBLC (Cbl proto-oncogene C)
- IKBIP (IKBKB interacting protein)
- ABI2 (abl interactor 2)
- NCK2 (NCK adaptor protein 2)
- AMZ1 (archaelysin family metallopeptidase 1)
- ZNF511 (zinc finger protein 511)
- TIMM50 (translocase of inner mitochondrial membrane 50)
- NHSL2 (NHS like 2)
- DTNBP1 (dystrobrevin binding protein 1)
- WASF3 (WASP family member 3)
- CGB2 (chorionic gonadotropin subunit beta 2)
